# U6 snRNA 2'-O-ribose methyltransferase activity

Organism: Xenopus laevis
Source: Gene Ontology annotations
Aspect: molecular function
Evidence codes: IEA electronic annotation

Catalysis of the reaction: S-adenosyl-L-methionine + U6 snRNA = S-adenosyl-L-homocysteine + U6 containing a 3'-terminal 2'-O-methylnucleotide + H+.

Genes annotated directly (1):
- fbl.S (fibrillarin S homeolog): enables, IEA

Identifier: GO:0180021
Parent terms: is a small RNA 2'-O-ribose methyltransferase activity
